# ubiquitin conjugating enzyme binding

Organism: Danio rerio
Source: Gene Ontology annotations
Aspect: molecular function
Evidence codes: IBA biological aspect of ancestor

Binding to a ubiquitin conjugating enzyme, any of the E2 proteins.

Genes annotated directly: enables, IBA (18):
- siah1 (siah E3 ubiquitin protein ligase 1)
- arih1 (ariadne ubiquitin-conjugating enzyme E2 binding protein homolog 1 (Drosophila))
- rnf144ab (ring finger protein 144ab)
- si:ch211-284e13.9 (si:ch211-284e13.9)
- rnf144aa (ring finger protein 144aa)
- si:ch211-212k18.15 (si:ch211-212k18.15)
- ube3d (ubiquitin protein ligase E3D)
- rnf217 (ring finger protein 217)
- ankib1a (ankyrin repeat and IBR domain containing 1a)
- zmp:0000000524 (zmp:0000000524)
- rnf19b (ring finger protein 19B)
- siah2l (seven in absentia homolog 2 (Drosophila)-like)
- si:ch211-278j3.3 (si:ch211-278j3.3)
- arih1l (ariadne homolog, ubiquitin-conjugating enzyme E2 binding protein, 1 like)
- LOC558876 (E3 ubiquitin-protein ligase RNF14-like)
- rnf14 (ring finger protein 14)
- rnf19a (ring finger protein 19A, RBR E3 ubiquitin protein ligase)
- tollip (toll interacting protein)

Identifier: GO:0031624
Parent terms: is a ubiquitin-like protein conjugating enzyme binding
